GOBP_PHOSPHOLIPID_CATABOLIC_PROCESS
Homo sapiens, MSigDB 2026.2.Hs, GO biological process

phospholipid catabolic process

Exact source: GO:0009395

Members (56):
PNPLA6, PLA2G4B, PAFAH1B2, ASAH1, APOC1, PLA2G7, SMPDL3B, ABHD6, PLB1, PLA2G6, APOA2, PLCG2, ABHD12, ABHD16A, PLA2G4C, PLPP6, PNLIPRP2, PLD1, PLA2G15, ENPP2, LIPC, SMPD2, APOC2, PLA2G4D, GDPD3,
INPP5F, PLA2G5, PSAP, PAFAH1B1, SMPD3, GDPD1, ABHD12B, PLCB1, ENPP6, SMPD4, ABHD16B, SCARB1, PLA2G4F, PRDX6, LIPG, PLA2G4E, SMPD1, PNPLA7, PLD2, PLA2G4A, SYNJ1, LDLR, PLA2G10, ENPP7, PRKCD,
PLCG1, GDE1, PAFAH1B3, ANGPTL3, GPCPD1, PNPLA8
